Organism: Homo sapiens
Source: Gene Ontology annotations
Aspect: biological process
Evidence codes: IBA biological aspect of ancestor; IDA direct assay; IEA electronic annotation; IMP mutant phenotype; ISS sequence or structural similarity

Genes annotated directly (13):
- PUM2 (pumilio RNA binding family member 2): involved in, IDA PMID:25340845; IEA
- DDX60 (DExD/H-box helicase 60): involved in, IMP PMID:21791617
- PUM1 (pumilio RNA binding family member 1): involved in, IDA PMID:25340845; IEA
- OASL (2'-5'-oligoadenylate synthetase like): involved in, IDA PMID:25925578
- DHX58 (DExH-box helicase 58): involved in, ISS; IEA
- ZCCHC3 (zinc finger CCHC-type containing 3): involved in, IDA PMID:30193849; IBA
- USP15 (ubiquitin specific peptidase 15): involved in, IDA PMID:24399297
- HDAC6 (histone deacetylase 6): involved in, ISS; IEA
- DHX35 (DEAH-box helicase 35): involved in, IDA PMID:39037956
- ZC3HAV1 (zinc finger CCCH-type containing, antiviral 1): involved in, IMP PMID:21102435; IBA
- TRIM15 (tripartite motif containing 15): involved in, IMP PMID:23077300
- ANKRD17 (ankyrin repeat domain 17): involved in, IDA PMID:22328336
- USP17L2 (ubiquitin specific peptidase 17 like family member 2): involved in, IMP PMID:20368735

GO term: positive regulation of RIG-I signaling pathway
Any process that activates or increases the frequency, rate or extent of RIG-I signaling pathway.
Identifier: GO:1900246
Synonyms: positive regulation of DDX58 signaling pathway; positive regulation of retinoic acid inducible gene I signaling pathway; positive regulation of RIG-I signalling pathway; up regulation of DDX58 signaling pathway; up regulation of retinoic acid inducible gene I signaling pathway; up regulation of RIG-I signaling pathway
Parent terms: is a regulation of RIG-I signaling pathway; is a positive regulation of pattern recognition receptor signaling pathway; is a positive regulation of intracellular signal transduction
Regulates: positively regulates RIG-I signaling pathway
